# NICKEL LEVELS

Organism: Homo sapiens
Source: Enrichr library GWAS Catalog 2025
Set type: genes mapped to variants associated with a trait
Resource: https://www.ebi.ac.uk/gwas

Genes (32):
ADRA2C AJAP1 ASH1L CCNA1 CDC50B CSNK1G3 CTNNA3 DCC DTL FSTL3 HCN4 MBD2 MYSM1 NEO1 PELI2 PPP2R5A PTK2 RAB22A RBFOX1 RBM26 RORA SERTM1 SLC38A6 SS18 SUFU
TACSTD2 TEKT5 TMEM114 TRDN XKR6 ZNF493 ZNF521
